# invasive aspergillosis

Organism: Xenopus laevis
Source: Alliance of Genome Resources disease annotations
Evidence codes: IEA electronic annotation

An aspergillosis that is a serious fungal infection of the lung with pneumonia caused by Aspergillus, which spreads to other parts of the body through bloodstream in patients with acute leukemia and recipients of tissue transplants. Clinical symptoms include pulmonary nodules and hemorrhage.

Associated genes (17):
- cxcr3.L (C-X-C motif chemokine receptor 3 L homeolog): marker via orthology, IEA based on CXCR3 (Hsa)
- cxcl8a.S (C-X-C motif chemokine ligand 8a gene 1 S homeolog): marker via orthology, IEA based on CXCL8 (Hsa)
- vegfa.L (vascular endothelial growth factor A L homeolog): implicated via orthology, IEA based on VEGFA (Hsa)
- dennd1b.L (DENN/MADD domain containing 1B L homeolog): implicated via orthology, IEA based on DENND1B (Hsa)
- il1b.S (interleukin 1 beta S homeolog): implicated via orthology, IEA based on IL1B (Hsa)
- vegfa.S (vascular endothelial growth factor A S homeolog): implicated via orthology, IEA based on VEGFA (Hsa)
- bpi.4.L (bactericidal permeability increasing protein, gene 4 L homeolog): marker via orthology, IEA based on BPI (Hsa)
- cxcr3.S (C-X-C motif chemokine receptor 3 S homeolog): marker via orthology, IEA based on CXCR3 (Hsa)
- dennd1b.S (DENN/MADD domain containing 1B S homeolog): implicated via orthology, IEA based on DENND1B (Hsa)
- ptx3.L (pentraxin 3 L homeolog): implicated via orthology, IEA based on PTX3 (Hsa) | marker via orthology, IEA based on PTX3 (Hsa)
- fgf2.L (fibroblast growth factor 2 L homeolog): implicated via orthology, IEA based on FGF2 (Hsa)
- mbl2.L (mannose binding lectin 2 L homeolog): implicated via orthology, IEA based on MBL2 (Hsa)
- cxcl8a.L (C-X-C motif chemokine ligand 8a gene 1 L homeolog): marker via orthology, IEA based on CXCL8 (Hsa)
- plat.L (plasminogen activator, tissue L homeolog): implicated via orthology, IEA based on PLAT (Hsa)
- il1b.L (interleukin 1 beta L homeolog): implicated via orthology, IEA based on IL1B (Hsa)
- fgf2.S (fibroblast growth factor 2 S homeolog): implicated via orthology, IEA based on FGF2 (Hsa)
- ptx3.S (pentraxin 3 S homeolog): implicated via orthology, IEA based on PTX3 (Hsa) | marker via orthology, IEA based on PTX3 (Hsa)

Further genes annotated to more specific terms (5):
tlr9.L, cftr.L, tnfrsf1a.L, cftr.S, tnfrsf1a.S

Identifier: DOID:0050073
Synonyms: Allergic Bronchopulmonary Mycoses; Allergic Bronchopulmonary Mycosis; Aspergilloses, Lung; Bronchopulmonary Aspergillose; Bronchopulmonary Aspergilloses; Bronchopulmonary Aspergillosis
Parent terms: is a aspergillosis; is a Invasive Fungal Infections
Child terms with annotated genes: pulmonary aspergilloma (2); allergic bronchopulmonary aspergillosis (6)
